# TG(20:4(5Z,8Z,11Z,14Z)/15:0/18:4(6Z,9Z,12Z,15Z))

Organism: Homo sapiens
Source: Harmonizome dataset HMDB Metabolites of Enzymes
Set type: metabolite
Association: protein-metabolite associations by manual literature curation
Measurement: association by literature curation

Genes (34):
- P4HB (prolyl 4-hydroxylase subunit beta)
- LIPA (lipase A, lysosomal acid type)
- PNPLA4 (patatin like domain 4, phospholipase and triacylglycerol lipase)
- CPT2 (carnitine palmitoyltransferase 2)
- CPT1A (carnitine palmitoyltransferase 1A)
- DGAT2 (diacylglycerol O-acyltransferase 2)
- APOA5 (apolipoprotein A5)
- SLC27A1 (solute carrier family 27 member 1)
- MTTP (microsomal triglyceride transfer protein)
- CPT1B (carnitine palmitoyltransferase 1B)
- LIPE (lipase E, hormone sensitive type)
- PNLIPRP2 (pancreatic lipase related protein 2 (gene/pseudogene))
- DGAT1 (diacylglycerol O-acyltransferase 1)
- PNLIP (pancreatic lipase)
- MGLL (monoglyceride lipase)
- PNLIPRP1 (pancreatic lipase related protein 1)
- CES1 (carboxylesterase 1)
- CD36 (CD36 molecule (CD36 blood group))
- LIPF (lipase F, gastric type)
- APOA4 (apolipoprotein A4)
- MOGAT2 (monoacylglycerol O-acyltransferase 2)
- MOGAT3 (monoacylglycerol O-acyltransferase 3)
- APOA1 (apolipoprotein A1)
- LPL (lipoprotein lipase)
- LIPG (lipase G, endothelial type)
- CETP (cholesteryl ester transfer protein)
- APOC3 (apolipoprotein C3)
- PNPLA3 (patatin like domain 3, 1-acylglycerol-3-phosphate O-acyltransferase)
- PLB1 (phospholipase B1)
- LIPC (lipase C, hepatic type)
- APOE (apolipoprotein E)
- CEL (carboxyl ester lipase)
- MOGAT1 (monoacylglycerol O-acyltransferase 1)
- APOB (apolipoprotein B)

Link: http://www.hmdb.ca/metabolites/HMDB54028
